# 501A

Organism: Homo sapiens
Source: Harmonizome dataset Klijn et al., Nat. Biotechnol., 2015 Cell Line Gene Expression Profiles
Set type: cell line
Association: gene-cell line associations by differential expression of gene across cell lines
Measurement: gene expression by RNA-seq

cell line derived from skin (Klijn et al., Nat. Biotechnol., 2015)

High expression (1357):
ZNF385C, SEPTIN4, SRBD1, CSKMT, TMEM138, BCLAF3, AQP6, DHX33, TXN2, LRGUK, RAB38, TMEM223, TUBB4A, FASTKD5, PSMD13, ELOA-AS1, ZBED8L, RPAP1, LOC100507554, TMEM179B, CAPN3, NPL, WDR81, IQCE, MMADHC,
NIFK-AS1, C15orf40, GPS2, SDHAF2, MYEF2, IVNS1ABP, GPR161, TSPAN10, ALMS1P1, PDCD7, BOLA3, ZNF343, MEN1, NIFK, POMP, NOP10, TPPP, TLNRD1, NRBF2, UTP11, PLXNC1, SPG21, GEMIN6, ZBTB9, CTNS,
GPM6B, SLC24A5, PFDN6, FEN1, SRR, ERVK3-1, MORN2, NCBP2, IMMT, RMDN2, FASTKD2, UBL7, TRMU, DNAAF4, PBDC1, RAP2B, PKLR, TPRKB, ZSCAN21, VEGFB, ENO4, PSEN2, TWNK, MESD, VPS18,
POLR2C, THADA, MCAT, CEMP1, TOMM22, PDE4B, CATSPERE, GBA1LP, EIF3I, PNLDC1, MAPDA, BMPR2, ZC3HC1, SSBP1, ELOA, IQCK, SAMM50, HYPK, DNAJB7, SMUG1, MRPS11, CIAO2A, PRPF19, MPDU1, ZNF235,
RANBP10, RAB27A, TMEM177, ST7-OT3, CEBPZ, PSMC2, DPH3P1, PHF5A, PCBP1, YWHAH, POLR2F, COPS7A, ATP6V0E2, MC1R, LOC100130157, KRT10-AS1, ST7, SPAG17, SNU13, FAHD2B, GATAD2A, SLC19A2, C1QBP, SMS, MIS12,
NOP58, PRKAG1, GATB, LYRM2, PITPNA-AS1, ZSCAN5A, BHLHE41, PCOTH, LCMT2, EIF5B, CIAO1, TAF10, TRMT112, SMIM30, EMC4, RXYLT1, USE1, METTL9, NDUFAF1, LOC100510710, CCDC171, TDRD3, LOC100130357, GLMP, POLR3K,
VEPH1, ANKRD54, TSR1, ZNF622, ZDHHC11B, FTH1P3, HDDC2, EIF2B1, MIR4647, XPNPEP1, TIMM10B, CHURC1-FNTB, FNTB, ST7-AS2, DNM3, GPR19, BTBD10, METTL23, COMMD9, SRP14-DT, SDHB, MLANA, LOC728715, ORC3, PGAP6,
FASTKD3, SEMA6A, PEX12, SNORD34, TRMT6, APOO, CDK2, RPAIN, BCYRN1, RCN2, POLR2G, PMEL, PLEKHA5, TMEM230, NR4A3, CSRP2, VPS53, CHCHD10, KIN, C1QTNF9B, BOLA2B, LOC148709, SPNS1, NOL10, RPE,
ZNF394, HIGD1B, ORC5, ABHD14B, NUDC, SNRPD3, TMEM69, ANKRD39, COPS2, SLC25A17, NCKAP5L, HEXA-AS1, UBL3, C22orf15, COMMD4, CDPF1, C11ORF48, AURKAP1, UQCRHL, CEACAM1, CA5BP1, PHF23, SLC1A4, TIPIN, SNRPC,
NANS, FTSJ3, RHEB, SDHAF3, SNHG21, COX7B, GK, YTHDF2, GBA1, ADSL, AGAP11, ITPA, RNASEK, PSMC4, GTF2A2, DHRS11, BEST1, ASCC2, USP50, DERL2, ARV1, SNORD33, SNX9, SF3A1, TMEM266,
ZC3H13, BBS4, ORC4, GEMIN8P4, MORC2-AS1, ABCG5, CSTF2T, SNX1, TPT1-AS1, APOLD1, PPP1R11, WDR26, TCFL5, AMBRA1, ITPKB, RHOQ, MRPL35, CFAP61, TFIP11, PPIB, FN3K, MIEF1, HPS4, CNPY2, CELF6,
TSN, CPSF4L, LSG1, FKBP1A, SERHL, AFG2B, ATP5MF-PTCD1, ANKRD23, TSLIG3B, MTIF2, MPI, AMACR, THOC5, BFAR, CCDC136, MRPS31, GGA1, PRKD3, MFAP1, LOC100134368, UQCR10, C1QTNF3-AMACR, CCDC181, GYG2, MYLK3,
PDAP1, RPS19BP1, TUFM, MYG1, ZNF697, PTP4A1, MAP3K15, SNRPD2, PTGDR2, WBP11, AP1S2, CROCC, MKKS, SEMA4C, EIF3D, RBBP7, MDH1, IMP3, CDK5, TARS3, RPF1, PTRH2, HTATSF1P2, PSMA1, NARS2,
IFTAP, TUBB2A, RRP8, LOC100506207, ATP5MK, KNOP1, CEBPZOS, PUS3, PSMC3IP, ANP32AP1, ATP5MF, ZC3H10, WDR77, CDIP1, SLC27A3, TTC1, RTF2, ATP6V1E1, TFCP2, PKD1L1, TIMM23, PIR, PSMA4, CIAPIN1, REP15,
RETREG1, SPRYD4, LOC100506282, MIR3682, MEA1, PAAF1, AMDHD2, MIR4721, DENND2D, NOAZFP, SLIT1, AP1M1, KRABD4, SERPINF1, CTSZ, EGR2, MORF4L1, TMEM107, FAM86C1P, UBAP1L, LLPH, PALB2, MRPL30, SNUPN, CITED1,
GSTO1, RNFT2, SNORD118, PDHA1, ZCCHC17, MTCH2, DEMA1, STIP1, FOXRED2, LOC100506302, ECHDC1, RBX1, SRRD, NDUFA6, MAD2L1BP, RNF40, ADPRS, MRPL16, TFAM, LYPLA2, SLC16A6, CFAP251, LINC01588, HSCB, CLPX,
MED11, HEXA, LOC100506562, CLN6, EGFL8, SCAND2P, MPV17, CD63, COQ9, SHROOM2, PARG, CCDC73, WDR3, PDZD11, BCKDK, GOLGA7B, LIPT1, EIF2A, TUT1, GTF2F2, ZNF749, ZBTB43, MTFMT, USP27X, MRPS18B,
PIR-FIGF, SLIRP, MTFP1, ATOX1, CREM, LONRF1, URAHP, ADO, GLRX2, FAHD1, LAMTOR3, TPP1, SHC4, TOR1AIP2, MAIP1, EMC7, CNIH3, CZIB, FGD1, MRPL40, C2orf76, ATP1A1-AS1, SNAPC5, SS18L1, DDTL,
SNORD50A, ACP5, TMEM258, TTC39A, RIMOC1, UCHL5, ZCCHC9, C5orf22, RNASEK-C17orf49, MERTK, COA4, STXBP1, BRIX1, SLC25A13, FAM89A, TMC6, MRPS5, RPA2, HDDC3, PPARD, KANSL1L, ZNF225, MITF, RBMXL1, CKMT2-AS1,
C1QL4, SDF2L1, STRADB, SHTN1, SNX22, PDCL3, MT-TH, SNHG9, MIR1182, NR4A1, OAZ2, KRT10, FTO-IT1, RNF167, LOC100506472, CFAP298, SORBS1, COA6, CDC42, DNTTIP2, DLD, VGF, UBB, IL16, ZKSCAN5,
ITGA7, MIR611, COX5A, MRPS21, MIR4435-2HG, MIR3911, SIRPA, PIPSL, DDT, BNIP2, USP53, SSPN, EIF3M, AASS, GPR3, RWDD3, MVB12A, ZNF771, SNORD83B, ROPN1L, SEC22B, SERHL2, GPATCH3, ATP6V1F, ATP5F1E,
VPS33B, ATP6V0C, TFAP2A, LAMTOR1, INTS14, BCAN, ZDHHC11, MT-TL1, BAG2, HMGN5, WDR12, FKBP2, CRELD2, SNORD119, SPIN2A, SUMO1, DSTYK, TOMM6, RPUSD2, SLC38A7, LAMTOR5, ANP32A, DAXX, BAHD1, PHLDB3,
PARN, ANP32CP, PITHD1, SLC35B2, HADHB, RPS6KC1, C19orf44, CLCN7, NDUFS5, UBE2L3, MRPL2, RPEL1, NOL7, CHCHD6, RBM45, ATP1A1, UCK1, CDK11B, ACSBG1, SMPD1, MYH10, FGFBP3, ZFAND5, FMN1, XRCC6,
GPRC5B, FOXO6, DET1, QPCTL, MRPL47, RANGRF, NBL1, SCO1, CCDC137, TIMM22, MICOS10-NBL1, TBC1D7, EGLN1, UQCRH, ZNF155, RRP36, ASAH1, NUP93, COQ10A, PSMA7, GNPTG, RASGRF1, ASPNAT, DRG1, BCAP29,
CNP, DNAJC15, SLC25A4, TTYH3, UBXN1, XPNPEP3, PPIL2, CA14, RNF25, RAB3IL1, NPAS1, GAR1, RASSF3, SLC66A1, FAM174B, SNORD35A, PDCD2, MAP6D1, RSL1D1, EIF2B2, PIGH, SRP14, COASY, NCDN, LBX2-AS1,
POLR1C, CISD1, METTL2A, PIN4, TTYH2, MYO5A, CTSB, LOC100289092, ALG14, DDX1, RRAGD, NME4, INTS9, EDC3, EIF3IP1, HNRNPF, PSMD4, SLC25A35, STX7, EXO1, ZFYVE19, TBC1D16, LYAR, CTDNEP1, ATP6V0B,
SNRPB2, RAB7A, TRPT1, CLP1, CSNK2B, SNORD99, SMIM29, TPM3P9, SLC61A1, TNFRSF19, RRP7BP, L3MBTL2, ATP5PF, NCK2, SEPSECS-DT, DDX18, ZNF226, UNC45A, NLRP9, SLC1A5, ILKAP, QDPR, RPS26, FAM222B, CRIPT,
RENBP, CRTC3, NSMCE3, VPS11, SNAP23, MTHFS, ETV5, PSMC5, LYSET, KCNJ13, TM4SF19, MT-TS2, TTF1, MRPL34, COX7A2, LEO1, CYREN, ZFYVE16, APEX2, PTCD1, MRAP, GDPD5, MGC16275, MIPEP, GDF11,
PITPNA, BABAM1, RTCA, ALKBH4, C12orf60, PPID, SF3A3, PLB1, DUT, FRMD5, MRPS16, DYDC2, WDSUB1, USP48, LRRN4CL, ZNF234, EFCAB5, MTERF1, SAAL1, MICAL1, SURF2, FTH1, ST20-MTHFS, MRPL48, SLC7A8,
USP6, FAM149B1, TM4SF19-DYNLT2B, EIF2B4, MRPL27, GDAP2, R3HCC1L, CCDC43, HECTD3, DAB2, EPS15, PSMB4, UFD1, ZNF283, MINAR1, SEC11A, PPT2, RAB30-DT, HEY1, ALKBH2, MIR4658, WIPI1, TRIP4, PTPN9, IDH3A,
PIGB, GABARAP, TMEM117, MT-TL2, SLC31A1, RMND1, MT-TG, EXOC3-AS1, DPM2, SF3B4, DHX57, C1orf21, PHB2, HSPA4, MRPL10, UQCC4, SCO2, CBLL1, CTR9, C21orf91, CDK11A, LCMT1, EME1, PAK1IP1, M6PR,
PGBD2, CDC16, NDUFAF4, BUD31, PSMD9, MRTO4, MIR635, FIZ1, UCN, DNAJC14, PLEKHO2, BCL2L13, BSCL2, TMEM201, MIMS2, AURKB, DDX55, ZNF812P, ALG8, IGSF3, TMEM186, GNG5, MLX, SHF, WDR91,
RP9, GPATCH4, MPHOSPH10, ZNF222, TRIM62, ESRRA, PPT2-EGFL8, FKBP11, OPHN1, MOB3B, DGUOK, LOC90784, FUZ, LDLRAD3, MED31, APOE, TMEM161B-DT, SYAP1, CILK1, TSPAN3, WDCP, LSM2, SDCBP, PES1, CNBD2,
MRPL20, CNPY4, RNF2, DNAJC7, POLR2J, WDR74, CBR3, CD68, CTU1, CHERP, TOM1, SPDYE3, ZSCAN5B, PABPC4, DPH2, FHAD1, MRPL24, SLMO2-ATP5E, TMEM60, RNF185, CENPS, ZNF513, C1QTNF3, E2F6, GTF3C6,
COQ3, PSMC3, RRP7A, CDC6, LZIC, TRMT2A, DANCR, OIP5, MYH3, ENO2, IGSF8, PPIL1, RNY5, FAM161A, TMPRSS5, IL6R, PDIA3, BOLA3-DT, TBK1, ZNF233, ATP6V0E2-AS1, PLEKHH1, SGK1, ORC6, NKD1,
LSM10, FLJ21408, PEX26, TXNDC17, ACYP1, FAXC, RTCA-AS1, KTI12, LOC148413, RAB5B, GNL2, LOC100506014, DDX20, SLC25A33, RBM19, POP5, NGRN, FAM32A, CC2D1B, DBIL5P, SUGCT, MFSD12, LOC100127974, ZMAT5, BBS5,
ARPC1A, EIF3J, MBLAC1, METTL2B, ATP6V1G1, TTC23L, MGME1, BDH1, NHSL1-AS1, DEXI, CYB561A3, ALDH9A1, TRAPPC2B, NAGPA, DRC4, TFPT, ATP6V0A1, COX8A, GPR137B, PATL1, TSG101, WDR46, TXNDC12, SYCP3, CHKB-DT,
SVIP, PARVB, LOC100507577, AHCYL1, LOC100506804, TXNL4B, ZBED3-AS1, GLUD2, EIF5A, ZNF134, CENPS-CORT, CCZ1, TSFM, PEBP1, NQO2, HCCS, NDUFB10, ZNF322, PSMD3, PARK7, ULBP3, ITGB1BP1, ARSG, ESR2, TRAPPC1,
ELOF1, SAT2, CACHD1, DNM1L, PFDN2, CAMTA1, EMILIN2, TUBB1, MED15, RAMAC, ADRM1, NAA20, RRP12, ZNF223, NDUFS3, ATP5F1EP2, FBXO22-AS1, FBXO22, TAMALIN, RAB9A, TNFRSF14, TPMT, PHOX2A, STARD5, GREB1, TFB2M,
ECM1, ZNF284, GALK2, SNPH, BFSP2, CDC42EP3, KCNN1, RTCB, NMB, SLX1A, EIF2S3, AP2S1, SYTL2, CNTD1, RHOBTB1, LDB3, SUPT4H1, DPH3, PSME3, SNORD15B, SETD6, RGS10, ISG20, CDC37, BCL2A1,
PRR34-AS1, G6PC3, ATP5MC1, ATP5PB, KPNB1, TAB1, ATP5MC2, BTG3, SNORA13, LRP4-AS1, NOC2L, ZNF773, DIPK1B, HS1BP3, SNORA33, SUMO1P3, RABL2B, NUFIP1, CAPG, PMPCB, KIF23, DLEU1, RCN1, MRPS26, SZRD1,
RPLP1, BLM, MIX23, NDUFA5, ZNF777, MTFR1L, FMC1, RDH12, TWF1, DNM1P35, FAM81A, ZNF485, USP33, LINS1, OTUB1, B3GAT3, FOXP3, SERPINE3, SCNM1, GCNA, PROS1, ESD, SUPT7L, UBE2M, LINC01140,
PPM1G, SLC25A30, FGD4, TSR2, OGFOD1, LOC100147773, ZNF267, C5orf34, DYNC2LI1, GSTA4, LOC399900, RETSAT, ALG1, LPAR6, RPP25, LRRC39, GPNMB, UAP1L1, TUBB, GTF2H1, CDC5L, IDI2, AARS2, MED19, SF3B6,
TNFAIP8L2-SCNM1, UBE2MP1, EID1, FBXO7, TNPO3, NAXE, TRAK2, NABP2, PRAF2, ZNF691, HMG20A, ULK3, MTRF1, CTSL, TSLIG2, COA3, SMARCB1, CCT5, UBL5, CABLES1, CBR3-AS1, ELP3, DERA, LRWD1, RAB6B,
GRIK1, YRDC, ADD3, UTP3, TMX2, SLC35B4, APRG1, TSNAX, MED29, AKR7A2, MRM3, ZNF230, ETV4, RHBDD3, VCF2, PHC1, WDR24, NDUFAB1, CSK, TMEM209, WDR53, C1orf198, LINC01530, DEPDC5, LRRC8D,
ZKSCAN8P1, THAP3, RPL23P8, RNF125, ANKRD37, ULK4, RPA1, CPSF3, PLTP, SRPK2, NOP56, ATP6V1C2, ALKBH3, VPS35, S100A1, SNORD102, WDR73, SCARB1, WBP4, TVP23A, TMEM147, TTC23, ZBTB24, SNORA31, UACA,
PSMD12, QTMAN, SUV39H1, RAG2, ANO7, ST6GALNAC2, CDC45, LOC100129361, HDAC8, STX3, FAAHP1, YBX1, LOH12CR2, KHDRBS1, CIB2, CSNK2A1, TATDN3, MIR1307, SNORA3B, TSC22D2, USP39, TMCC2, ABCB6, C17orf58, PDCD6,
ZNF547, BCAS2, PIN4P1, VAT1, LOC100289098, EIF1, SNORA68, MTRES1, HHAT, LMBR1L, AIFM2, CCDC106, SLC35H1, NELFE, LOC100506985, KCNAB2, NUP50, ATG4C, TAS2R20, POMGNT1, ZNF815P, SMIM8, CNNM3, RNF5P1, TRAPPC2L,
PDCD10, AAAS, GZF1, PIH1D2, ZNF227, MNS1, NCBP2AS2, KBTBD4, PPIF, IFT172, EIF5AL1, UBXN8, C9orf85, FHOD3, SLC26A4, LOC648771, RNF144A, EIF3L, SNORD1A, HARS1, TP53TG5, ADGRG1, WSB2, ZNF112, USP11,
SULT1A3, SPRED2, CBLB, TMEM86A, C2orf69, THRAP3, TRMT10C, SMIM12, ITGA9, C1orf216, EXOSC3, LCTL, FAM131A, MOB2, CLNS1A, TMC3, FCMR, EIF4A1, GAB2, SLC37A2, CLK3, EIPR1, ZNF875, LRP4, SPCS2P4,
SLC22A1, NSMCE1, TEKT4P2, UBE2D1, SDCCAG8, NKIRAS1, SPEF1, PRXL2A, C11orf16, PFDN5, CCT2, ZSCAN29, FUNDC1, MDS2, FBXO25, MRPS18A, OPN1SW, SERF2-C15ORF63, MED9, TMEM268, ATP6V1D, TBC1D20, OCEL1, MT-TP, SLC5A4,
SENP3, TESK2, RUVBL2, COIL, MRPS22, YARS2, PPP1R14B, SNORD139, PCAT6, PLD1, MDH1B, SNRNP35, BPGM, KNSTRN, TMCO1, PLGRKT, NDUFS1, ESF1, NDUFB5, BORCS8, PGBD1, RPS21, LOC100506459, GNPDA1, PSMG4,
SCUBE3, USP8, CPNE5, HSPBP1, TRPV2, EWSR1, XPO1, GSTM4, CATIP, HEATR6, EIF3K, DNAH7, YWHAEP1, RSL24D1, CCDC25, DROSHA, TMEM126A, PARD6G, JPH4, CYTH3, OXSM, FAHD2A, EEF2KMT, BLOC1S6, ZNF232,
ESS2, RFLNB, VPS33A, RAB41, STX17-AS1, N4BP2L2-IT2, PDXP, CCDC86, MT-TM, RHCE, SWAP70, BOLA2, H2AZ1, NDRG3, PLRG1, OSGEPL1, TRMT13, CERK, RPL23AP7, PKD1L2, ZC3H4, ZSCAN26, MPZ, PRG4, PDRG1,
CLN3, ZNF786, PRPF6, NTAN1, PRDX1, SNHG5

Low expression (259):
ATE1OSP, WASHC2C, FAM193B, CCM2, MLXIPL, LMNTD2, OTUD4, SNORD14D, UBAC1, MARCHF8, PRKAR1A, MIR3936HG, ZNF75D, RAD50, C5, WDR88, SMCR8, ATP2B1-AS1, CATSPER3, MFSD1, SIPA1L1, IFT122, F8, SDHAF4, MIR4707,
RPL19P12, LOC100507283, MIR4720, LOC100128653, LOC100506379, SAP30L, TOR3A, ANKMY1, DICER1, TMEM39A, TP53INP1, GSE1, PCF11, HECTD4, RABL3, CEL, PCNX1, MBD4, DCTN1-AS1, UNC93B1, ELF4, HSF2BP, DGKD, EPC1, GTF2I,
JRK, LMO7, ADM2, PEX13, ZFAND4, SLC16A13, CAMKK2, VWA5B2, SMA4, SNORD4B, DLG5-AS1, SEL1L, SLC13A4, MIB1, ZNF148, HNRNPH1, VPS13B, ARL5B, XIAP, LOC100129484, KIF27, LOC100294362, SUSD1, ZBTB21, LOC344967,
NUDCD3, PI4K2B, CCNY, VAV2, C1RL-AS1, DIP2A, NOP9, VKORC1L1, CLK4, RASA1, ZSCAN30, AIG1, BARD1, BRD3, SCARNA9, PPP1R12A, ST7-OT4, TGM1, UNC119B, VEZF1, PRRC1, HACD2, LNPEP, PRRC2B, NEK3,
TIPARP-AS1, ARFGEF1, KIF5B, SP3, SNORD84, HCG27, GARNL3, RHBDD1, ZNF33A, IGIP, POMK, LOC729088, TMEM42, BLTP1, POTEI, GET4, FAS, KLHDC1, EVI5L, MAP4K5, GRIN3A, TRMT2B, LOC730081, MAP3K4, LOC100129924,
SNORA56, ZMIZ2, LOC100129216, LOC100506114, MIR2110, ZNF436-AS1, SUN1, CRCP, RC3H2, DNAI4, CBX5, PIP5KL1, PSKH1, PLXDC1, RAB11B-AS1, POTEJ, KIF28P, PFKL, WDR44, CCDC92, MIR1254-1, CASD1, WDR97, UTP14C, ZBED6,
ANKLE2, GPR35, CYB561, TBL2, USP37, GLS2, ACTL10, ERN1, LOC100507346, HECTD1, LMBRD2, KIF2A, UBR5, ITGB1, ZNF25, OSBP2, MSLN, YME1L1, GCSAM, TAS1R3, LOC100507306, ERCC8, SLC6A9, ARLN, ZFP90,
RNF103-CHMP3, LOC100506596, ROCK1, UBA6, MTMR1, CCNT1, GPRASP3, PCDHB14, RBP5, MIR4315-1, SON, MTHFSD, DCBLD1, HERPUD2, UBXN4, AKAP3, CTAGE7P, MIR324, SNED1, MAP3K2, LINC00630, IRAK1BP1, GOLPH3L, TTC7A, BNIPL,
MAN1A2, MAFK, CABLES2, APAF1, SREBF1, TRAPPC10, ARRDC3, GLG1, SLC2A8, ADIRF-AS1, MLH3, CEP192, TAF7, NCOA2, SLC20A2, BMI1, CSNK1A1, LEPR, LOC100132356, RAB11B, IQCH, LOC100134822, CELF5, SLC38A2, H2AZ2,
RBM41, PDGFA, RAD21-AS1, LOC100293044, CDK13, DDHD2, NID2, NAIP, LACC1, KDM2A, PROB1, ZC3H6, ZNF507, FOXK1, CDHR2, ADAMTS13, SLC9D1, NIPSNAP3B, C4B, UVSSA, GRK2, ZNF837, MIR4687, CCDC85C, PARGP1,
GRAMD2B, GHRLOS, ZNF248, TBCEL, DYRK1B, DENND3, LRRCC1, ACBD5, COMMD3-BMI1
